Organism: Danio rerio
Source: FishEnrichr library GO Biological Process GeneRIF Predicted zscore
Set type: genes predicted for the term from their co-expression with genes already linked to it

Genes (105):
acvrl1, ahr2, angptl1a, aqp1a.1, aqp8a.1, cav1, cavin1b, ccbe1, ccdc80, cdh5, clu, col1a1b, creb3l2, csf3a, ctsk, cxcl18b, ddit3, dlc, dll4, dpt, dusp6, dysf, ednraa, egfl7, egfra,
egr1, ehd1b, eng, esama, esr2a, etsrp, f10, fhl1b, flt1, flt4, fn1a, fn1b, fosab, fosl2, gas6, ghra, ghrb, gna12a, grna, havcr1, heg1, hey2, hmox1a, hspg2, igf2b,
igfbp1a, il4r.1, il6st, inppl1b, itgb1a, jdp2b, jun, kank3, kdr, kdrl, klf6a, loxl3b, ltbp3, lyn, macf1a, mcamb, mdka, mmp14a, mmp14b, mmp15a, mmp2, myh11a, myo1cb, myo1ea, optn,
pdgfrb, piezo1, ptges, rbp4, rhoua, robo4, sdc2, sdc4, serpine1, slc20a1b, slc7a7, socs3a, sox7, spry4, stab2, svep1, tcf21, tgfb1a, tgfb1b, tgfb3, tie1, tmem88a, tnfrsf1a, tpm4a, trib3,
trpv1, tspan36, vclb, vegfaa, wt1b

Set: regulation of lymphangiogenesis (GO:1901490)
